Organism: Rattus norvegicus
Source: Gene Ontology annotations
Aspect: biological process
Evidence codes: ISO sequence orthology

Genes annotated directly (2):
- Hmgb1 (high mobility group box 1): involved in, ISO
- Marchf7 (membrane associated ring-CH-type finger 7): acts upstream of or within, ISO

Further genes annotated to more specific terms (20):
- Foxj1 (forkhead box J1)
- Il2ra (interleukin 2 receptor subunit alpha)
- Pdcd1 (programmed cell death 1)
- Ido1 (indoleamine 2,3-dioxygenase 1)
- Itch (itchy E3 ubiquitin protein ligase)
- Cd86 (CD86 molecule)
- RT1-A1 (RT1 class Ia, locus A1)
- RT1-M3-1 (RT1 class Ib, locus M3, gene 1)
- Tnfrsf14 (TNF receptor superfamily member 14)
- Foxp3 (forkhead box P3)
- Tgfbr2 (transforming growth factor, beta receptor 2)
- Nr5a2 (nuclear receptor subfamily 5, group A, member 2)
- Havcr2 (hepatitis A virus cellular receptor 2)
- Runx1 (RUNX family transcription factor 1)
- Irak3 (interleukin-1 receptor-associated kinase 3)
- Cblb (Cbl proto-oncogene B)
- Btla (B and T lymphocyte associated)
- Phlpp1 (PH domain and leucine rich repeat protein phosphatase 1)
- Cd3e (CD3 epsilon subunit of T-cell receptor complex)
- Lilrb4 (leukocyte immunoglobulin like receptor B4)

GO term: regulation of tolerance induction
Any process that modulates the frequency, rate, or extent of tolerance induction.
Identifier: GO:0002643
Parent terms: is a regulation of immune system process
Regulates: regulates tolerance induction
Child terms with annotated genes: negative regulation of tolerance induction (2); positive regulation of tolerance induction (12); regulation of central tolerance induction (1); regulation of tolerance induction to self antigen (1); regulation of tolerance induction dependent upon immune response (5); regulation of B cell tolerance induction (2); regulation of T cell tolerance induction (15); regulation of lymphocyte anergy (9); regulation of macrophage tolerance induction (1)
